# cobalamin metabolic process

Organism: Gallus gallus
Source: Gene Ontology annotations
Aspect: biological process
Evidence codes: IBA biological aspect of ancestor; IEA electronic annotation; ISS sequence or structural similarity

The chemical reactions and pathways involving cobalamin (vitamin B12), a water-soluble vitamin characterized by possession of a corrin nucleus containing a cobalt atom.

Genes annotated directly (2):
- MMACHC (methylmalonic aciduria (cobalamin deficiency) cblC type, with homocystinuria): involved in, IBA; IEA; ISS
- MMADHC (methylmalonic aciduria and homocystinuria, cblD type): involved in, IEA; ISS; IBA

Genes annotated directly: involved in, IEA (7):
- A0A8V0XVE2
- MTRR (5-methyltetrahydrofolate-homocysteine methyltransferase reductase)
- AMN (amnion associated transmembrane protein)
- MTR (5-methyltetrahydrofolate-homocysteine methyltransferase)
- ABCD4 (ATP binding cassette subfamily D member 4)
- MMAB (metabolism of cobalamin associated B)
- CUBN (cubilin)

Identifier: GO:0009235
Synonyms: cobalamin metabolism; vitamin B12 metabolic process; vitamin B12 metabolism
Parent terms: is a tetrapyrrole metabolic process
